hereditary thrombocytosis with transverse limb defect
Homo sapiens, GenCC gene-disease validity submissions

Identifier: MONDO:0018000

Genes (1):
- THPO (thrombopoietin): supportive (autosomal dominant, Orphanet) PMID:19553636
